Organism: Danio rerio
Source: Gene Ontology annotations
Aspect: biological process
Evidence codes: IEA electronic annotation

Genes annotated directly: involved in, IEA (5):
slc66a1 slc7a1a slc7a2 slc7a6 tmem44

GO term: L-lysine transmembrane transport
The directed movement of L-lysine across a membrane.
Identifier: GO:1903401
Parent terms: is a L-lysine transport; is a L-alpha-amino acid transmembrane transport
